Organism: Bos taurus
Source: Gene Ontology annotations
Aspect: biological process
Evidence codes: IEA electronic annotation; ISS sequence or structural similarity

Genes annotated directly (3):
- A0AAF6YHR7: involved in, IEA
- PPP3CA (protein phosphatase 3 catalytic subunit alpha): involved in, ISS
- AQP1 (aquaporin 1): involved in, ISS

GO term: positive regulation of saliva secretion
Any process that activates or increases the frequency, rate or extent of the regulated release of saliva.
Identifier: GO:0046878
Synonyms: up regulation of saliva secretion; up-regulation of saliva secretion; upregulation of saliva secretion
Parent terms: is a regulation of saliva secretion; is a positive regulation of secretion; is a positive regulation of digestive system process
Regulates: positively regulates saliva secretion
